microRNA set: GXYLT1
Species: Homo sapiens
Database: miEAA, NPInter mature

microRNAs (56):
- hsa-miR-106a-3p
- hsa-miR-106b-3p
- hsa-miR-1248
- hsa-miR-1271-5p
- hsa-miR-128-3p
- hsa-miR-1294
- hsa-miR-130a-3p
- hsa-miR-137-3p
- hsa-miR-138-1-3p
- hsa-miR-146b-3p
- hsa-miR-17-3p
- hsa-miR-182-3p
- hsa-miR-186-3p
- hsa-miR-18a-3p
- hsa-miR-20a-3p
- hsa-miR-20b-3p
- hsa-miR-216a-3p
- hsa-miR-219a-1-3p
- hsa-miR-23a-3p
- hsa-miR-23b-3p
- hsa-miR-23c
- hsa-miR-26a-1-3p
- hsa-miR-26a-2-3p
- hsa-miR-27a-3p
- hsa-miR-27b-3p
- hsa-miR-29b-1-5p
- hsa-miR-30a-3p
- hsa-miR-30b-3p
- hsa-miR-30c-1-3p
- hsa-miR-30d-3p
- hsa-miR-30e-3p
- hsa-miR-31-3p
- hsa-miR-3163
- hsa-miR-3174
- hsa-miR-3183
- hsa-miR-342-3p
- hsa-miR-3681-3p
- hsa-miR-4458
- hsa-miR-4500
- hsa-miR-486-3p
- hsa-miR-495-3p
- hsa-miR-499a-3p
- hsa-miR-512-3p
- hsa-miR-513a-3p
- hsa-miR-519d-3p
- hsa-miR-520f-3p
- hsa-miR-526b-3p
- hsa-miR-576-3p
- hsa-miR-587
- hsa-miR-589-3p
- hsa-miR-628-3p
- hsa-miR-93-3p
- hsa-miR-935
- hsa-miR-942-5p
- hsa-miR-96-3p
- hsa-miR-98-5p
